MDAMB453 BREAST TenPx19
Homo sapiens, Enrichr library CCLE Proteomics 2020

Set type: proteins with high abundance in a cell line or tissue by mass spectrometry
Resource: https://portals.broadinstitute.org/ccle

Genes (701):
AAMDC, ABCA2, ABCA3, ABCC6, ABCG1, ABHD14A, ACADSB, ACBD3, ACE, ACSF3, ACSL1, ACSL6, ACTMAP, ADCY3, AGO3, AHCYL1, AKR1A1, AKR7A2, AKR7A3, AKT1, AKT2, ALDH16A1, ALDH4A1, ALDH6A1, ALDOA,
AMDHD2, AMZ2, ANKRD20A1, ANKRD40, ANKRD54, ANO1, AP1G2, APEH, APPBP2, APPL1, AR, ARF3, ARFGEF3, ARFIP1, ARFIP2, ARHGAP32, ARHGAP35, ARHGAP8, ARHGEF12, ARHGEF16, ARHGEF26, ARID1A, ARL2BP, ARL5A, ARL8A,
ARPC1A, ARRDC1, ARV1, ASS1, ATAD2B, ATF4, ATOX1, ATP10A, ATP2C2, ATP6V1G2, ATXN10, AZGP1, AZI2, B3GALNT1, B3GNT9, B4GALT3, BCDIN3D, BCKDK, BCL6, BDH1, BET1L, BICRAL, BIRC2, BLVRB, BNIP2,
BOLA2, BPNT1, BRF1, BROX, BRPF3, C1orf198, C1orf210, C1orf35, C22orf39, C2CD2L, C2CD4C, C6orf132, CA12, CA8, CAMKMT, CAMSAP3, CAPN7, CASTOR1, CASZ1, CBS, CBX5, CC2D1A, CCBE1, CCDC149, CCDC18,
CCDC47, CCDC6, CCND3, CCSAP, CDC42EP5, CDC6, CDK18, CDO1, CDR2L, CEBPA, CENPS, CEP170B, CEP57, CERS6, CERT1, CHMP7, CHURC1, CIAO3, CIRBP, CKB, CKMT1A, CKMT2, CLCA2, CLIC3, CLN6,
CMBL, CNKSR1, CNOT12, CNOT2, COG2, COG3, COG4, COMMD10, COMMD9, COMT, COMTD1, COQ7, CORO1B, CPNE3, CRABP2, CRACR2B, CRAT, CREB3L1, CSRP1, CTAGE1, CTAGE15, CTDSP1, CTTN, CUL7, CUL9,
D2HGDH, DACH1, DBNL, DBP, DCAF5, DCLK3, DCP2, DCUN1D2, DCXR, DDX1, DENND11, DENND1B, DENND2D, DEPDC5, DGKH, DMBT1, DNAH9, DNAJC1, DNAJC17, DNAL4, DNPEP, DPH7, DPP3, DPP7, DSN1,
DSTN, DUSP23, DUT, E4F1, EBAG9, EDF1, EEF2K, EFHB, EFHD1, EHF, EIF2AK1, EIF2B2, EIF2B5, EIF4EBP2, EIF4ENIF1, ELAPOR1, ELL3, ELMO3, EMC9, EML5, EPB41L5, EPHA4, EPHX2, EPN3, EPRS1,
ERBB2, ERBB3, ERBB4, ERGIC1, ESPN, ESRP2, ETV3, EVI5L, F7, FADD, FAM120C, FAM171A1, FAM193B, FAM221A, FAM241A, FAM50A, FARSA, FBXL17, FBXW4, FBXW8, FCSK, FER1L4, FGFR1, FGFR2, FGFR4,
FH, FHAD1, FHOD1, FKBP1B, FKBP3, FKBPL, FMR1, FN3KRP, FNBP1L, FOXA1, FOXP1, FPGT, FRMD4B, FUNDC2, G6PD, GALK2, GALNT16, GALNT6, GALT, GAMT, GATA2, GATA3, GCHFR, GDI1, GET3,
GFOD1, GFUS, GGA1, GGA3, GGCT, GGPS1, GINS1, GLS2, GMPPA, GMPPB, GNA13, GNPNAT1, GORASP2, GPD1L, GPT2, GRAMD4, GRB2, GRHL2, GSE1, GSS, GSTCD, GSTT1, GTPBP1, GUCY1A1, GUK1,
H1-0, H2AZ2, H2BC14, HAGH, HAGHL, HAT1, HDDC2, HELZ, HGFAC, HID1, HIPK1, HIRIP3, HMG20B, HMGB1, HMGB3, HMGN2, HOOK1, HOOK2, HOXC11, ICA1, ICOSLG, IFT27, IGFBP5, IL17RC, IL1R1,
INSIG2, IPO4, IPO9, IQSEC1, IRS1, IRX3, IRX5, ISCA2, ISOC1, ITPK1, ITPKB, JDP2, JMJD7, JPT1, JPT2, KCTD2, KCTD3, KHK, KIAA0319L, KIF24, KLHDC10, KLRG2, KMO, KMT5C, LARP1B,
LCMT2, LDLRAP1, LDOC1, LGALS8, LIG1, LIMK2, LIN37, LIN54, LIN9, LRATD2, LRRC31, LRRC45, LRRK2, LUC7L2, LUC7L3, MACO1, MAD2L1BP, MADD, MAEA, MAMDC2, MAP2K5, MAP2K7, MAP6, MAP9, MAPDA,
MAPK12, MAPK3, MCCC1, MCCC2, MCRIP2, MDP1, METTL26, MEX3D, MFAP3L, MGP, MIA2, MIA3, MIF, MIF4GD, MIMS2, MIS12, MKNK2, MLPH, MNX1, MPLKIP, MRE11, MSANTD4, MST1R, MT-ND4, MTARC2,
MTMR1, MYO5B, MYO5C, MYO6, MZB1, N4BP1, NAALADL2, NAGK, NAP1L4, NAPA, NAXE, NBEA, NCAM2, NCKAP5, NDE1, NDOR1, NDUFB8, NETO2, NFIA, NFIX, NFX1, NHERF1, NIF3L1, NISCH, NMRAL1,
NPDC1, NPNT, NRBP2, NT5C, NTN4, NUDT16L1, NUDT8, NVL, OBSL1, OPLAH, OSBPL5, OTUD3, PAAF1, PACS2, PACSIN2, PAFAH1B3, PAK2, PAK3, PATZ1, PAXX, PBX1, PBX3, PCBD1, PCIF1, PCK1,
PCK2, PCYT1A, PCYT1B, PDXDC1, PDZD2, PGM3, PHGDH, PHKB, PHYKPL, PIAS1, PIAS4, PICK1, PIGH, PIGM, PIGQ, PIK3R2, PIP, PKMYT1, PLA2G4F, PLEKHF1, PLEKHF2, PLXNA3, PMM2, PMVK, POLR3B,
POLR3H, PPCS, PPFIA2, PPFIA3, PPFIBP2, PPM1A, PPP1R14B, PPP1R37, PPP1R3D, PPP1R9B, PPP2R2D, PPP2R5A, PPP4C, PPP6R3, PRADC1, PRDX2, PRKAA2, PRODH, PROM2, PRPF38B, PRR12, PRR14, PRR15L, PRRC1, PSMD5,
PTGR2, PTK6, PTPA, PXMP4, PYCR3, QTGAL, R3HCC1, RAB17, RAB1B, RAB1C, RAB27B, RAB3D, RAB3GAP2, RAB4A, RABEP1, RABEP2, RABGEF1, RABIF, RABL6, RAC3, RAD9A, RALGAPA1, RAP1GAP, RBBP8NL, RBBP9,
RBM3, REEP5, REEP6, REM1, RFX3, RFX7, RGMB, RGS14, RGS3, RHBDD3, RHOB, RMI2, RNF187, RNF223, RNH1, RNPEP, RO60, RPE, RPS6KB1, RSRC2, RTCB, RYBP, S100A16, SAPCD2, SARS1,
SASH1, SCRN3, SCYL3, SDR39U1, SEC11C, SEC13, SEC16A, SEC23B, SEC23IP, SECTM1, SEMA3F, SEPHS2, SERF2, SETD7, SGSM3, SH3BP1, SH3RF3, SHARPIN, SHISA2, SHQ1, SHTN1, SIAH1, SLC15A1, SLC1A4, SLC1A5,
SLC22A23, SLC25A10, SLC25A19, SLC25A21, SLC35A1, SLC35A3, SLC44A4, SLC4A10, SLC4A2, SLC50A1, SLC7A1, SLC7A8, SLCO2A1, SLF1, SMAP1, SMARCD2, SMIM1, SMPDL3A, SMTNL1, SNAP23, SNX1, SNX5, SORD, SOX12, SP6,
SPAG17, SPANXA1, SPIRE2, SRD5A3, SRGAP2, SRM, SRP54, SRP68, SS18L1, SSH3, ST13, ST6GALNAC2, STAG3, STARD10, STARD5, STK11, STS, STUB1, STYK1, SUMO2, SUSD2, SYTL1, TALDO1, TANGO2, TAPT1,
TBC1D10A, TBC1D10B, TBC1D17, TBC1D22A, TBC1D30, TBC1D31, TBL1XR1, TC2N, TDG, TDP1, TEX9, TFAP2A, TFAP2B, TGFB3, THBS1, THEM6, THSD4, TIPRL, TKFC, TLE3, TLE5, TMC4, TMCC2, TMED10, TMEM134,
TMEM175, TMEM222, TNK1, TNPO2, TOLLIP, TOM1, TOMM40L, TP53INP2, TPRN, TRAF2, TRAF3IP2, TRIM3, TRIP11, TRMU, TRPM4, TRPS1, TSLIG1, TSLIG3B, TSLIG3C, TSPAN13, TSPY10, TTC12, TTC14, TTC3, TTC38,
TTC9, TTLL12, TUSC1, TYW5, UBE2I, UBE2O, UBE3A, UBIAD1, UBL4A, UBR7, UBXN7, UGT2B11, UNC5B, USP38, USP46, VAV2, VDR, VHL, VPS26B, VPS37C, VRK3, WDFY2, WDR20, WDR24, WDR53,
WWC3, XPNPEP3, XRCC5, YARS1, YBX2, ZBTB25, ZBTB41, ZBTB7B, ZDHHC21, ZFYVE19, ZFYVE28, ZMIZ1, ZNF146, ZNF227, ZNF250, ZNF274, ZNF385A, ZNF496, ZNF526, ZNF580, ZNF652, ZNF672, ZNF692, ZNF888, ZNF93,
ZSCAN9
